Organism: Homo sapiens
Source: Human Phenotype Ontology gene annotations

Genes with this phenotype in their diseases (1):
- RPIA (ribose 5-phosphate isomerase A): ribose-5-P isomerase deficiency (OMIM:608611)

Phenotype: Increased CSF D-threitol concentration
The concentration of D-threitol in the cerebrospinal fluid is above the upper limit of normal.
Identifier: HP:0410058
Synonyms: Increased level of D-threitol in cerebrospinal fluid; Increased level of D-threitol in CSF
Parent terms: is a Abnormal CSF metabolite concentration
